# regulation of protein complex stability

Organism: Sus scrofa
Source: Gene Ontology annotations
Aspect: biological process
Evidence codes: IEA electronic annotation

Any process that affects the structure and integrity of a protein complex by altering the likelihood of its assembly or disassembly.

Genes annotated directly: involved in, IEA (6):
- SNF8 (SNF8 subunit of ESCRT-II)
- ATG14 (autophagy related 14)
- LUZP1 (leucine zipper protein 1)
- SQSTM1 (sequestosome 1)
- CSTPP1 (centriolar satellite-associated tubulin polyglutamylase complex regulator 1)
- TRAPPC11 (trafficking protein particle complex subunit 11)

Identifier: GO:0061635
Parent terms: is a regulation of biological quality
